Organism: Caenorhabditis elegans
Source: Alliance of Genome Resources curated wild-type expression

Genes expressed here (1):
- mab-5 (Homeobox protein mab-5): (Nematoda Life Stage, immunohistochemistry) PMID:8103754

Structure: P10.ap
post-embryonic cell of pedigree P10.ap
Identifier: WBbt:0007214
Parent terms: is a post-embryonic cell
